Gene list: abnormal umbilical cord morphology
Species: Mus musculus (genes given as human orthologs)
Database: Harmonizome dataset MPO Gene-Phenotype Associations
Description: any structural anomaly of the connective stalk between the fetus and the placenta (Mammalian Phenotype Ontology, MP_0001725)
Link: http://www.informatics.jax.org/searches/Phat.cgi?id=MP:0001725
Set type: phenotype
Association: gene-phenotype associations from phenotyping studies of knockout mice
Measurement: association by various assays depending on phenotype

Genes (23):
GAD1 ADM RAMP2 PAM FGFR2 NBEA BMP5 NPRL3 HOXA13 GPC3 VANGL2 TBX4 F9 DLL4 LRP2 CDH5 SLC32A1 ERF ADAM10 TP63 COL27A1 SMAD1 IFT27
